Organism: Homo sapiens
Source: Harmonizome
curated annotations of genes with cellular components

GABBR1, GABBR2 (G protein-coupled GABA receptor complex)
ABHD2, CCR6, EPPIN, LYZL6, PKDREJ (sperm plasma membrane)
DES, MYBPC3, MYL2, TNNI3, TNNT2 (cardiac myofibril)
H2AZ1, LRIF1, MACROH2A1, MACROH2A2, SMCHD1 (Barr body; A structure found in a female mammalian cell containing an unpaired X chromosome that has become densely heterochromatic, silenced and localized at the nuclear periphery. (Gene Ontology, GO_0001740))
EGFR, SERPINI1 (vesicle lumen; The volume enclosed by the membrane or protein that forms a vesicle. (Gene Ontology, GO_0031983))
DPPA3, METTL23, STPG4 (female pronucleus; The pronucleus originating from the ovum that is being fertilized. (Gene Ontology, GO_0001939))
NLGN1, NLGN3, NLGN4X, NLGN4Y, SHISA6, SHISA7 (asymmetric, glutamatergic, excitatory synapse)
DDX4, MAEL, PIWIL4, TDRD9, TDRKH (piP-body; A P granule that contains the PIWIL4-TDRD9 module, a set of proteins that act in the secondary piRNA pathway. (Gene Ontology, GO_0071547))
DYNC2I2 (plasma membrane bounded cell projection cytoplasm)
CHRNA6, FLOT1, RAB3B, SEPTIN4 (dopaminergic synapse)
KCND2, KCNIP2 (Kv4.2-KChIP2 channel complex)
TAMM41 (extrinsic component of mitochondrial inner membrane; The component of mitochondrial inner membrane consisting of gene products and protein complexes that are loosely bound to one of its surfaces, but not integrated into the hydrophobic region. (Gene Ontology, GO_0031314))
CTSB, CTSK, CTSL, CTSS, LGMN (endolysosome lumen; The volume enclosed by the membrane of an endolysosome. An endolysosome is a transient hybrid organelle formed by fusion of a late endosome with a lysosome. (Gene Ontology, GO_0036021))
PDLIM4 (recycling endosome lumen)
MTDH, STARD10 (intercellular canaliculus; An extremely narrow tubular channel located between adjacent cells. An instance of this is the secretory canaliculi occurring between adjacent parietal cells in the gastric mucosa of vertebrates. (Gene Ontology, GO_0046581))
TRMT11, TRMT112 (tRNA (m2G10) methyltransferase complex)
HEXIM1, LARP7, MEPCE (7SK snRNP)
RRAGA, RRAGB, RRAGC, RRAGD (Gtr1-Gtr2 GTPase complex; A heterodimer GTPase complex. In S. cerevisiae, this complex contains Gtr1p and Gtr2p proteins. (Gene Ontology, GO_1990131))
HCN1, HCN2, HCN3, HCN4 (HCN channel complex)
PRPF39, SNRPD2, SNRPD3, U2AF2 (commitment complex; A spliceosomal complex that is formed by association of the U1 snRNP with the 5' splice site of an unspliced intron in an RNA transcript. (Gene Ontology, GO_0000243))
CD247, FCER1G, FCGR3B, LILRA4, MS4A2 (Fc receptor complex; A protein complex composed of a subunit or subunits capable of binding the Fc portion of an immunoglobulin with additional signaling components. The complex functions as a receptor for immunoglobulin. (Gene Ontology, GO_0032997))
PARD3, PARD6A, PARD6B, PARD6G, PRKCI, PRKCZ (PAR polarity complex)
MAU2, NIPBL (Scc2-Scc4 cohesin loading complex)
PPIH, PRPF4, SART3 (U4/U6 snRNP; A ribonucleoprotein complex that contains base-paired U4 and U6 small nuclear RNAs. (Gene Ontology, GO_0071001))
CEBPA, CEBPB, DDIT3 (CHOP-C/EBP complex; A heterodimeric protein complex that is composed of the transcription factor CHOP (GADD153) and a member of the C/EBP family of transcription factors. (Gene Ontology, GO_0036488))
FAM8A1, HERPUD1, OS9, SEL1L, SYVN1, UBE2J1 (Hrd1p ubiquitin ligase complex; A multiprotein complex that recognizes and ubiquitinates proteins with misfolded luminal and membrane domains during ER-associated protein degradation (ERAD). In S. cerevisiae, this complex contains the ubiquitin ligase Hrd1p. (Gene Ontology, GO_0000836))
JUP (gamma-catenin-TCF7L2 complex; A protein complex that contains gamma-catenin and TCF7L2 (TCF4), binds to the TCF DNA motif within a promoter element, and is involved in the regulation of WNT target gene transcription. (Gene Ontology, GO_0071665))
IL6, IL6R, IL6ST (interleukin-6 receptor complex; A hexameric protein complex consisting of two molecules each of interleukin-6, interleukin-6 receptor alpha chain, and gp-130. (Gene Ontology, GO_0005896))
TRMT6, TRMT61A, TRMT61B (tRNA (m1A) methyltransferase complex; A protein complex involved in the catalysis of the formation of the modified nucleotide 1-methyladenosine (m1A) in tRNA. In yeast, it is a heterotetramer of two subunits, Gcd10p and Gcd14p, while in bacteria and archaea it is a homotetramer. (Gene Ontology, GO_0031515))
DPM1, DPM2, DPM3 (dolichol-phosphate-mannose synthase complex; A protein complex that possesses dolichyl-phosphate beta-D-mannosyltransferase activity; contains a catalytic subunit, a regulatory subunit, and a third subunit that stabilizes the complex. In human and several other metazoa, the subunits are named DPM1, DPM2 and DPM3, respectively. (Gene Ontology, GO_0033185))

Collection: GO Cellular Component Annotations 2025
